negative regulation of synapse assembly
Macaca mulatta, Gene Ontology annotations

Any process that stops, prevents, or reduces the frequency, rate or extent of synapse assembly, the aggregation, arrangement and bonding together of a set of components to form a synapse.

Identifier: GO:0051964
Synonyms: down regulation of synapse assembly; down-regulation of synapse assembly; downregulation of synapse assembly; negative regulation of synapse biogenesis; negative regulation of synaptogenesis
Parent terms: is a negative regulation of nervous system development; is a regulation of synapse assembly; is a negative regulation of cell junction assembly; is a negative regulation of synapse organization
Regulates: negatively regulates synapse assembly
Child terms with annotated genes: negative regulation of excitatory synapse assembly (1); negative regulation of inhibitory synapse assembly (1)
Aspect: biological process
Evidence codes: IEA electronic annotation

Genes annotated directly (2):
- WNT5A (Wnt family member 5A): involved in, IEA
- EPHA7 (EPH receptor A7): involved in, IEA

Further genes annotated to more specific terms (2):
- CBLN1 (cerebellin 1 precursor)
- PTPN13 (protein tyrosine phosphatase non-receptor type 13)
